Organism: Homo sapiens
Source: Harmonizome dataset GO Molecular Function Annotations 2023
Set type: molecular function
Association: gene-molecular function associations from curated gene annotations
Measurement: association by literature curation

Genes (9):
- AQP3 (aquaporin 3 (Gill blood group))
- AQP9 (aquaporin 9)
- AQP7 (aquaporin 7)
- AQP8 (aquaporin 8)
- AQP7P3 (aquaporin 7 pseudogene 3)
- AQP10 (aquaporin 10)
- SLC14A2 (solute carrier family 14 member 2)
- SLC14A1 (solute carrier family 14 member 1 (Kidd blood group))
- LOC100509620

Gene list: urea transmembrane transporter activity
Enables the directed movement of urea cross a membrane into, out of or within a cell, or between cells. Urea is the water soluble compound H2N-CO-NH2. (Gene Ontology, GO_0015204)
Link: http://amigo.geneontology.org/amigo/term/GO:0015204
